PMC6701348-5197983.f1.docx-1-MSC V S HLC MSC
Homo sapiens, Enrichr library Rummagene transcription factors

Study: PMC6701348
Set type: gene sets mined from supplementary tables of open-access papers
Resource: https://rummagene.com/

Genes (10):
LEPR, GJA1, SPARC, VCAM1, RUNX2, TNFSF11, TNFRSF11B, FABP4, MCAM, CXCL12
